Organism: Macaca mulatta
Source: Gene Ontology annotations
Aspect: biological process
Evidence codes: IEA electronic annotation

Genes annotated directly (1):
- PTN (pleiotrophin): involved in, IEA

GO term: ossification involved in bone remodeling
The formation or growth of bone or of a bony substance, or the conversion of fibrous tissue or of cartilage into bone, involved in response to injury or other physical, physiological or environmental stress stimuli.
Identifier: GO:0043932
Synonyms: ossification involved in bone remodelling
Parent terms: is a ossification; part of bone remodeling
